Compound: dorsomorphin
Species: Homo sapiens
Database: DSigDB
Evidence: PubChem bioassay activity

Targets (1):
- YES1 (YES proto-oncogene 1, Src family tyrosine kinase): Potency 0.0547 uM; Potency 0.1959 uM
